# NR2F2_K562_hg19_2 (part 3 of 3)

Organism: Homo sapiens
Source: Harmonizome dataset ENCODE Transcription Factor Binding Site Profiles
Set type: transcription factor binding site profile
Association: gene-transcription factor binding site profile associations by binding of transcription factor near transcription start site of gene in cell line
Measurement: transcription factor DNA-binding by ChIP-seq

Genes, continued:
SLC3A2, MFSD2B, RPS6KB1, POLR2A, ATP5MF, RBM42, POU6F1, TMC6, FGFR1OP2, KCTD3, MED7, TLCD4-RWDD3, DCUN1D4, CSTB, C9orf78, NECAP2, MICALL1, PET100, MELTF, ZNF808, FXYD7, CAPS2, SCARB1, METAP1D, ATG4A,
CDC37, NXF1, CYB5D1, RSBN1, HIPK1, SLC25A24, MRPL28, L3MBTL3, PKN2, E2F3, GTF3C4, INPP5K, HCFC2, ZNF263, LRRC41, NSMF, SLC16A6, ZNF165, GABPB1-IT1, MTCH1, ZFAND2A, DTNBP1, MIRLET7I, RAB4B, G6PD,
SNORD104, TUBGCP2, MIR3651, RFX2, DSTNP2, PLEKHA8, DUS2, ZNF180, SPATA33, ZCWPW1, TARDBP, NT5C3A, C16orf46, ABHD14B, FAM135A, RAPGEF6, TAF8, RPLP2, ULBP2, DTYMK, ATP6AP1, HNRNPDL, SP2, CSTF2T, ZNF517,
ATG4B, VDAC1, XPR1, INO80D, SDCCAG8, IL27RA, NACC1, TRA2B, MIR1282, LMLN, ZPR1, QSOX1, BUB3, PNPLA2, EXD2, RHOA, NDUFAB1, GYPC, MIR4757, GNG5, SLC15A4, MRTFB, ZBTB45, LPXN, H2BC13,
ZFP69B, ATP6V0C, NOM1, NABP2, TMEM87B, HSDL2, ABCB10, SOCS7, GADD45B, THAP6, STAG3L2, TRAPPC6B, NR0B2, APOC4, CKAP2, SUCO, PTPRN, RNF32-DT, BCRP2, TMX2-CTNND1, ZFR, RIPOR1, STX5, COIL, POLR1E,
SART1, PCNA-AS1, TMEM202, MEX3C, SLC5A11, EXOSC6, PRDX6, HCFC1, HNRNPA3, MACROD1, NUDCD2, DARS2, ITFG2, MED18, ODAD3, MIR148A, CT45A5, FYN, NDUFC2-KCTD14, MIR3654, QARS, CELF1, PIGU, NEK1, TRIB1,
CALCOCO2, BCAS2, POLRMT, TTI2, MTERF2, DRG2, MIR4638, NUDT15, CSNK1G3, HADHB, ZNF627, UBL5, EGR3, CLOCK, TBC1D17, ORMDL3, SNORD28, C1RL-AS1, MTG1, ORAI3, RLN3, HAUS5, TUBA4B, ISY1-RAB43, RHOF,
TRIAP1, RRP15, PRKAB2, GSTO1, ANKRD42, KIF1B, TICAM1, HACD1, CCDC124, SLC25A53, ALKBH4, UQCRC2, SCFD1, EFEMP2, NSUN5, LOC283335, C2orf42, SLC27A1, SEMA4C, MRPS2, LOC647323, CT45A3, CTU2, OR11G2, SERTAD3,
ACER3, PPIB, CCDC71, IFT70B, C20orf96, G2E3, ZWILCH, DEGS1, CCNE1, RRP1, PMS2P3, POC1B-GALNT4, AHCY, CDC7, RAD21, STIM1, SAMHD1, GK, KYAT1, CAPZA1, RBM12, ATP6AP2, CUX1, CCDC137, CMBL,
MAP1B, GPN2, CUL5, LOC644172, MIR3180-5, SETD6, BHLHE40, IGFLR1, PPP6R3, TSEN2, POLR2G, OSGEPL1, BTK, SEPTIN7, MYO1C, DIMT1, MIR4736, SNORD101, NAA25, CCT3, ACTL10, ABHD17B, NRM, HSPA8, SSBP2,
FBXL13, CDC40, NPC1, JARID2, DNAJC19, MIGA1, KAT6B, ZNF629, REEP6, LMNTD2, RTN3, GYPE, P3H3, DNAAF10, ZNG1E, ZFP41, TNKS, ZSWIM1, FSD1L, CDK2AP2, KLHDC4, TIMM13, LRP10, PITHD1, MAP3K5,
IER5, LOC100288846, ENKD1, TRNT1, FAM124B, ACBD5, CCDC6, WDR74, SLC25A44, BCAR3, MFSD8, RPL39L, MRPL11, GSTA4, MIR3648-1, CNOT7, ARMH3, EFHC1, CD58, NDUFS2, MOB2, IL15RA, PDE4A, KIAA1586, PCCB,
PIGQ, C8orf44, FOXD2, SERPINE1, LTN1, TYW2, PLCB2, SETD1A, GRK4, THAP1, MIR320A, ACIN1, FAM241A, H2AC20, MAML2, CEP70, TAF1A, PHKB, SLC49A3, SDHD, ZSCAN30, BCOR, ATP6V0E2, CEP131, FAR1,
TAF1B, INPP5F, SPA17, COL20A1, TFB1M, CSTF3, PLEKHN1, NEDD1, SLC38A6, C6orf120, COX7C, SYNC, TIGD1, KCTD9, KATNA1, MEA1, NUDT1, H2AC1, DEPDC4, MGAT1, RNF216, COX7A2L, DDIT4, MKRN2, OCIAD1,
MRPS15, METTL26, TOX4, ATP5MG, CLEC11A, AHNAK, BSN, TSPYL1, ATG12, STXBP2, ASCC1, TMEM87A, MTR, ACSF2, PACS1, GSS, SLC30A1, ALDOA, H2BC8, LOC286367, CSF3, WBP4, LONRF1, NLE1, GIP,
ERI1, DHX38, SOAT2, ORC2, CWC25, HSPBP1, UBE2N, DDX11L2, SLC35G6, EIF2A, CPEB4, LINC00339, RNU4ATAC, LOC643770, LINC01465, NONO, SEPTIN9, IFT25, PRMT9, TPGS2, RIMOC1, GNRHR2, SNX27, ZNF646, SENP2,
SLC8A2, EIF2S2, MESP2, EXOSC3, SRBD1, GIN1, TMT1A, SNORA78, LOC440600, UBE2Q1, MIR3180-1, CHLSN, MRPS30, RANBP1, AP1G2, IQCN, ERI3, QTMAN, GLRX2, HILPDA, CCDC8, SYPL1, GTSE1, XKR8, MED23,
ACAP3, BTRC, NOP14-AS1, MARCHF6, SF3B1, SLC4A1AP, RELL2, RPAP1, ADD1, TUFM, RAD23A, LOC100129917, GK5, MYH9, CCAR1, PRKRA, THOC1, MTDH, PAK1IP1, OPLAH, RABAC1, RNF214, SNRPD2, UBE2L3, FBXW11,
MTERF1, CHCHD2, EP400, GTF2IRD1, HARS1, CRY1, THEM4, CCDC167, NUDCD1, GPHRB, MTG2, MINDY3, SMIM7, COX6A1, RNF157, MRTFA, ABI1, SNRNP70, DMAC2, ODAD4, ITGB1, KIFC3, SNORD59A, USP3, MST1P2,
RMDN1, NUBPL, CLDND2, ATP6V0A1, TLE2, DDX11L10, GOSR1, ZKSCAN3, ZNF277, CETN4P, MCRIP2, ASB3, CLIP2, VAMP5, HIGD2A, NES, TEAD1, AP1B1, PSME4, DOC2GP, SERHL, ARID3B, LOC439994, ZNF24, CYCS,
KDELR1, RSF1, HES4, SIRT5, CCND3, TRAPPC2, TPRG1L, RAB5B, MFAP3L, AKAP17A, NCOR1, TMEM177, NOB1, RIBC1, FAABTP, MIIP, BCL2L2, EID1, ELL, MIR199B, BCCIP, DDX20, SNAPC2, DALRD3, BRMS1L,
CDK11A, FCSK, HAPSTR1, CDKN2C, CCT5, KIF2C, PACS2, UCKL1, SLC25A22, DNAJA2, TRAPPC14, DUSP1, SLC6A19, UBQLN4, ZNF714, SFN, KLRC3, GAB3, PUM3, BRCA1, TAF7, XIAP, YTHDF2, SUSD1, BLOC1S5-TXNDC5,
ISG20, CEL, MARS1, ITPKA, ZKSCAN2, TFB2M, DNA2, RPS6KB2, SCPEP1, MARCHF9, H6PD, RBM48, RSPH1, MSL2, ZFYVE16, MRPL51, LINGO1, ERCC5, CCDC59, CAPN15, TP53, NUCB1, CD46, NOTUM, SRP19,
PTCH2, HCN3, VTN, CATSPER4, RUSC1-AS1, TOR4A, EMC1, PSMA4, ZNF280C, GTF3C2, KIF14, IL6, UCA1, JUP, PTEN, POLR2J4, PHF5A, ADPRS, PHLDB3, ART1, ELOA3P, RIT1, LHB, SUPT16H, C1orf52,
APLP2, CFAP69, CDC42SE1, TMPO, CSRNP2, TNNI3, ST6GALNAC6, COL7A1, STIL, CHMP4B, COTL1, KRCC1, HIP1, LOC100131564, BMP6, KIAA1143, CISH, NUF2, UAP1, DCPS, GNL3, LOC100289495, AGPAT1, PMS2P5, BFAR,
TRIM56, TLK2, FLNB, FTSJ3, LRRC40, MTNAP1, ARPC4, UBE2D3, MIR3150B, MECR, TSNARE1, MIR3180-2, SERTAD1, MASP2, MTBP, FUNDC2, MED15, ZNF695, SNORD25, CHMP6, RBMX, SOCS5, PCBP1, CAPN10, SNAR-A12,
WASHC4, MRPL20, CD37, ECD, SKI, SPRR2A, NRSN2, CT62, TMEM191A, UPF3A, RYR1, ORMDL2, GPN1, PIGP, MIR4435-1, IMPDH2, UBE2Q2P1, NIPAL3, GIPC1, DDHD2, TMUB2, CBX5, ZCCHC8, EXOG, DBNDD1,
LOC100507501, MGST2, ENSA, HLTF, FBXW7, NAA15, TBC1D8, SNAR-A6, MED22, RSL1D1, PSPH, TIMM8B, ADGRG7, TSNAX-DISC1, RRM2B, SELENOF, RAD1, GOLM2, DLL4, PRICKLE4, ATP1B3, STMN3, SLX1B-SULT1A4, GTF2H2C, ZNF189,
KLHL22, DLD, QSER1, PSME2, IGFBP6, TACO1, REPS1, MEF2B, ERAP1, MEF2D, GALNT10, MRPL1, GNB4, GRPEL2, LIN9, EXOC3, RNF216P1, MIR142, DNAI4, RNF145, TPPP3, FBXO31, RIOK3, RPF2, ZNF551,
TIMM10, SNORD26, SCRN3, CDK11B, ARB2A, ALKBH8, BCL3, AFF4, SMIM24, AP2A1, POFUT1, TBCCD1, TMEM234, LOC100507217, MASTL, ATG101, SHB, UFSP1, ZC3H8, RTL8A, ZNF678, LGALS12, KDM4B, MRPL21, CD3G,
SCARNA27, SNAR-A8, PTRHD1, CEP97, AP2A2, RBM4B, PITPNA, PAQR8, GPR3, MIR4435-2, NUP205, ING1, PGM2L1, CATSPERG, SNHG32, TMEM109, EML2, ITGB3BP, DAG1, SNHG9, TNS2, TMED4, HEXA, USP45, RPL24,
AP3D1, ZBTB26, SIPA1L3, USF1, C1orf53, VPS33B, EDRF1, CNST, INO80E, SMUG1, CSAD, SNORD1C, MIR4427, MTRNR2L1, STAG3L3, PLS1, SNX11, PDE8A, H4C4, USP39, ERH, LONP1, FBXO6, BCL6, JMJD4,
TIMCC, HM13, MIR4521, CREB3, UNC50, GPAA1, ANKRD37, H3-3A, ANAPC10, ATP8B3, KHDC4, KIF20A, TARS2, RRP12, TPI1P2, CFP, HYAL1, NUSAP1, USP21, DNAJC25, OGT, COQ2, PCMTD2, MED26, LOH12CR2,
CATSPERZ, TTC23L, ATF3, NDUFAF7, COL16A1, TRAPPC6A, PKP4, PPFIA3, ATP2A1, CLCF1, NFYA, CKLF, SCGB1A1, SLC25A25, MIR18A, IL11RA, ZC3H12A, ERCC2, C22orf46P, GPR108, TRIB3, GPN3, ZNF700, TM9SF4, SH2B2,
TSEN34, ALG10, NUP35, CDKL3, GSTZ1, MIR611, H4C12, DDX1, PPIP5K1, STIM2, KLHL26, SDHAP2, LLGL2, LMBR1L, ACP1, RHOC, BAP1, TYW5, PPP5C, MIA2, PPM1L, LTAP1, DYRK2, B3GNT5, SRF,
EXOSC4, MIR1915HG, SRP14, DYSF, MRE11, TSC2, KIFC2, BCS1L, PPP3R1, LOC389906, THAP9, ZNF684, TEF, PSMB1, VPS26A, RNASET2, PRPF3, CENATAC, CORO6, NHERF1, MIR4523, MRS2, TIPE1, SNORA9, CORO1B,
RPS4X, IRF9, SLC9B1, YWHAZ, HRC, CSDE1, IPPK, TLCD1, SLC52A2, TTLL13, MIR661, C1orf174, AHI1-DT, ANTXR2, GAB1, TFAP4, VPS37C, ZSWIM4, ENTPD3-AS1, PRRC2C, SURF6, UBE2T, RNF7, CFAP68, GLB1L,
ADAMTS4, MFGE8, SHPRH, NTAQ1, RNH1, SNAP23, PMS2, RPIA, MRPS25, PMS2P1, MED20, LOC148709, MRPL49, METAP1, TAF3, PHTF2, RPL34, CBL, MAP3K7, H1-0, HPD, WFIKKN1, SNAR-F, MIR326, SRCAP,
FCGR2B, ZNF83, DACT3, LOC256880, PIN1, HSPG2, XPA, NICN1, ATP5F1B, SLIRP-OT1, TIGD5, C11orf24, SGO2, CIAO2B, RNF217, CYB5R1, OSER1, HIVEP1, MIR330, ZNF554, STARD3NL, ATP1B2, VAMP8, XRCC5, HEMGN,
CFAP263, DNAJC16, ZBED8, VPS29, SNORA74B, MTFR1L, APOBEC3F, VTRNA1-2, PEX16, ACBD6, SLC25A28, METTL25, LOC100294362, NUP160, C12orf57, TMEM259, ATG16L2, TSPAN31, MZT2B, AAMDC, SULT1A4, RIMBP3B, MUC1, GALC, NRIP3,
FTL, TFRC, ATP6V1G1, ZNF595, LUC7L2, H4C2, GDF15, UQCC2, GALNT2, SNX29, GPBP1L1, TFEB, EFCAB14, PCGF1, AQP10, ZNF346, ZNRF1, RPL28, SNORA21, PDLIM4, MRPL32, SP4, ECI1, HSD17B4, MIR4664,
KIF16B, CLCN3, CNOT4, CMPK2, PIP5KL1, DSE, RAD50, MAGEA2, GRPEL1, SMN1, SYNGR3, TXNIP, XAB2, DCP1A, MIR3936HG, BRICD5, CASKIN2, ANKRD20A3P, PHB2, SEPTIN7P9, FGD2, TMEM160, ABHD2, EIF1AD, ILK,
U2AF1L4, CREBL2, BPNT1, ABCE1, IMPDH1, POLK, SERPINB1, PMF1-BGLAP, EIF2B4, DDX28, PACRG, TSSK6, NUDT3, TNKS2, ACYP1, IST1, GRSF1, SNORD35B, SNHG1, VILL, MIR636, ARPC1A, ZMYM3, CCM2, TMEM191C,
TMEM33, USP6NL, DCTN2, CORO7-PAM16, USP36, EIF2D, SNORA44, MCM6, AKTIP, MIR4658, SMC3, SCAMP2, ARMC2, PTCD3, DPH6, CAB39L, USP5, SECTM1, SFXN4, C2orf69, SEC61B, GABPA, MIEN1, PPP1R16B, LINS1,
SIDT2, OAZ3, MAFG, PSME3IP1, B9D1, KRT77, JUND, DDX49, BHLHA15, PCYOX1L, RANBP9, SPAG4, ACBD3, CCT6A2P, EIF4A2, PRCC, MIR4781, INPP5B, DAP3, TIMM50, CASP3, CPNE1, OGDH, PEDS1, AGFG2,
EBAG9, TRIM23, FLVCR1-DT, AARS2, OTUD7B, AFTPH, CIPC, CCDC87, TUBG1, RPL7, SNORD29, SRSF7, DDX59, GUSBP2, CCDC163, ZNF300, SRPK2, ZSWIM7, PCCA, CFAP418, NRARP, SLMAP, VPS33A, CCT6A, RAF1,
ZNF561, ZCCHC10, MIR33B, YPEL1, KCNJ11, NT5C, KANK2, PPARD, TMEM53, MEAK7, KBTBD3, EPM2AIP1, CCDC150, SUPT5H, THOC2, CELSR2, PNRC2, FOSB, DMAC2L, PPWD1, RALB, RAB8A, BAG2, RBM5, CKLF-CMTM1,
SLC35E2A, MFSD1, AAK1, IGF2BP1, IQSEC3, AKAP8, CDK2, CBS, NKAPP1, MTHFR, ZNF474, SNAP47, MIR4256, SNRNP40, ITGA2B, CHKB, POLL, JRKL, IER5L, LOC100288842, UQCR11, C3orf80, PHIP, KDM2B, ASXL1,
CMC1, DGCR2, MCRS1, RPL30, DENND4B, MMS19, H3C12, TRAF4, SWT1, ZNF581, PTPMT1, TESK1, RAD51L3-RFFL, POLR2J3, SEC24D, WASH3P, PLEC, PRPF31, SPTBN4, MSL1, LOC100507557, ATP13A1, HSP90B1, RNGTT, TTC17,
POLR2H, ECHDC3, FKBP8, PCED1B, TM2D1, PADI4, PKNOX1, PHKA2, OSBPL7, DDX42, PSMB10, ZNF28, DNAJC14, SLC35A2, SERBP1, SUMO3, NOL12, TCP1, REXO2, SDHAF2, FAM168B, SLC50A1, PVRIG, ZW10, RSPH3,
PIGG, MIDN, KLHL23, EXOSC5, MON1B, RABGAP1L, H4C14, PSAP, RETREG2, CSKMT, KAT2B, SLC35E2B, SNORA57, POLI, MIS18A, HECTD1, RHBDL1, HNRNPLL, C9orf43, SNORD77, TGIF2, DENR, S100A1, ZRANB3, POLE3,
SLC26A11, MTFR2, INO80C, PHACTR4, TBX6, LYRM7, SEC14L4, EVI2B, ZNF460, HMBS, ACY1, SEM1, DEPDC1, INHA, ALOXE3, RPS20, RAD54B, SRSF1, MYO7A, MYCL, POLR1B, TNFRSF1A, PPFIBP2, WFDC3, ZKSCAN1,
ABHD8, HEXIM1, CELSR3, MIR126, LOC644656, KDM1B, THBD, CNKSR3, IFT22, TMEM18, TMEM123, SEMA4F, SDHB, CA5BP1, FBXL15, AKIRIN1, BUD13, GAREM2, TBC1D23, SNAPC4, FAM167B, CIAO2A, TRMT13, MORC3, NR2C2,
VPS35, MIR3675, SPI1, PLOD1, SH3BGR, FAM229B, GALT, ZNF174, ASB8, PSMC5, CSNK1A1, NUDT6, SH3BP2, H3C4, NDUFS5, TMEM128, SH3BP5L, RILPL1, KLHDC8B, LOC100128164, CFAP184, LIG1, BAD, ETV3, CRCP,
MIR4492, TMEM161B, PRKAG1, ZNF510, RCOR3, EFHB, DNAJC9-AS1, FLVCR1, ZSCAN32, C1QL4, PSMG1, DGAT2, BET1L, HNRNPA1P10, CFAP20, SULT1A2, H4C11, SEC24B-AS1, NT5DC3, ECM1, SNHG5, DNAJB4, MCF2L2, APPL1, UBE2A,
ARL14EP, RBM33, PPM1G, TTC19, CASP8AP2, UBLCP1, BAIAP3, SSH1, HMGCL, CTDSPL2, SNORA61, SDCBP, RTL8C, ACOT13, DEFB133, MIR22, TGOLN2, UBR5, IL6ST, NRXN2, GCLM, CDC45, SNORA24, CALCOCO1, NPAT,
MIR135B, DNAJC8, CPEB1, IL40, KLF6, ZNF7, NNMT, RNF121, DNAJC17, CDK19, FAM222A, SLF2, ERBB3, HERC1, NPTXR, PTGES3, TMEM186, HARBI1, CREBZF, CDK13, CNTD1, MMP15, MEPCE, MIR17, USP47,
PRSS21, SMIM29, CCDC22, PMVK, ZDHHC5, NKIRAS1, NDFIP1, MND1, ZFP62, SERPINF1, PEX11B, ARHGAP12, EIF1B, MAT2A, LMBRD2, SIRT1, ARPC5L, SESN2, LRRC10B, PCMT1, SHMT2, ELOVL6, MRTO4, ZNF3, NFKB2,
SP1, AKT1S1, SNX10, GGA3, POLR3GL, PLCL1, YTHDC2, TMEM147, ICMT, CFAP221, SPATC1L, FXYD5, ERGIC1, ASPM, TROAP, LMNB1, PGLS, ARL5A, PC, FZR1, GALNT5, ADGRG5, KTI12, CRTC1, CCDC85B,
FBXO11, SLC25A19, CENPP, DNAAF5, HSF2BP, RBM15B, EIF2AK2, NIFK, TMBIM4, FAM227B, ZNF10, INIP, MINK1, ZMYND8, SCYL3, COA1, EIF3M, FNTA, NDUFA3, ERGIC3, EHD4, MISO1, RAD54L, XRRA1, PYCR3,
ABCF3, VPS13B, SLC9A1, TSLIG3B, CCRL2, SLC39A6, SLC16A3, ACADS, BSG, PPP1R14B, EXOC4, TMEM143, RPL12, UBASH3A, POLR2B, MYC, VCP, ANP32E, MIR3188, MIR153-1, VAV2, SMARCA4, STARD10, PRCP, DNAJC11,
ZNF114, ACO2, INSIG2, PML, ZNHIT1, ASGR1, FAM76B, AGPS, RRS1, EPHB6, EHD1, YEATS4, ANKLE1, ZNF438, RBM12B, CACUL1, MRPS10, C8orf82, TMEM129, OSBPL3, CD68, ACHE, WDR4, FRS3, C1orf50,
CRAT, GDF9, CAPZA2, PI4KA, GBF1, PPP1R12B, LASP1, C19orf44, BUB1, CENPK, TMEM38A, CNTROB, MRPL16, GNG8, NBN, PDLIM7, TATDN3, CSNK1G2, KIF23, ARHGDIA, P2RY1, ATP5F1C, ZNF35, CHFR, ASAH2B,
CLDN12, ANKRD13B, FBXL17, CTHRC1, OIP5-AS1, NSRP1, ZBTB48, RRAS, LRRC8D, HADHA, FCER1A, NCOA7, ADK, CKMT1A, CYREN, SYNJ1, MBOAT2, ACAD8, C6orf52, FRMD8, FLJ36000, ARL2BP, ZNF816, MRPL44, RNF139,
ZMIZ1, ARHGEF2, POP5, ZP3, PTAR1, TOR3A, NUDT4, RMDN3, NOL3, VRK1, DCAF11, SIRT3, GINS3, WRN, WASF1, PAAF1, ISOC2, NHEJ1, SMIM15, OS9, DNALI1, PRR11, EBNA1BP2, ELP1, DVL1,
FRS2, DEPDC5, FAM86C2P, RPF1, SMU1, ZBED8L, TRIM59, SLC12A4, RAB6A, STYXL1, SMA4, RPL11, LAMTOR2, CYP26A1, NAA38, SLC37A4, DUSP13B, KLHL11, ULBP1, PRADC1, SIX5, TMEM208, CHRM4, DYNLRB1, KIF22,
ARL2, CEP170, SGSH, HBP1, TLE6, MRFAP1, UIMC1, PARL, PAXBP1, GDE1, PTPRCAP, SMIM20, ANAPC16, CEP63, PLTP, KLHL20, UBC, CPTP, CASC3, NR2C2AP, DDI2, NOC4L, SFXN2, HPS5, LOC100288069,
GLG1, SNORA14B, UBAC2-AS1, VSIG8, ZNF34, PPM1N, CDKN2D, DOK2, SLC44A1, DHX35, DNAAF3, MMGT1, FYCO1, GHITM, SLC44A2, HAGH, RNU11, SACK1D, ST20, DNMT3B, PEX14, TNFRSF12A, COPE, ZNF692, RUMY1,
SEC16A, WDR89, PUS1, CRTC2, SIAH1, RUMY4, NDUFS1, WASHC2A, SNRPE, CRY2, STAG3, GMDS, SNORA70, AUNIP, STARD4, WDFY2, ZNF79, HBQ1, WDR73, SNAR-A4, NDC80, PIM2, MLH1, MIR3939, ZNF862,
SLC75A1, HTR5A, ZNFX1, TCTA, GLO1, GDPD5, ZDHHC6, CDC6, TRMT10A, NDUFS6, NOTCH2NLA, UFD1, KIF13A, DNAJB11, MIR1306, TUT1, LSM3, WDR33, LRRC56, ZNF576, UXS1, CCT7, CLDN7, MFAP1, RPAIN,
GAL3ST4, MIR3191, MIR550B1, SYCE3, NDUFAF3, RGS9, PALMD, RPL35A, ST7L, ERVK13-1, NEK7, MAP3K14, ZNF431, GON4L, CCDC126, PPCDC, SLC25A13, EPB42, SNAR-A5, HDAC2, TRIP6, HSPA5, TNPO2, MIR3202-2, LUC7L,
RCSD1, HS2ST1, NMRAL1, WDR81, OTUD6B, RPS25, MAP3K11, TOMM5, MANBA, ANAPC15, WBP1L, UGP2, SLC61A1, ABCD3, DUSP23, SEH1L, KIF18A, ZNF202, C22orf39, PPRC1, APOM, TCAP, IMPA2, TFAM, PSMD4,
FAM86FP, LMTK2, TTC41P, ATAD3A, TMEM214, TMEM41A, REST, DCK, MCFD2, UBE2G2, ITM2C, EMC2, IARS2, ADAMTSL5, TRDMT1, RBMXL1, VDAC2, BRIX1, PKD2L2, TMEM131L, OARD1, MSI2, DNAJB5, OXLD1, CISD2,
LARP7, C2orf76, ATXN7L3, TCF12, ATXN1L, LOC100133091, ZNF273, PPP2R5A, ERCC3, PFDN2, NBPF11, DUSP12, IQCC, SLC37A3, NAA50, ZNF443, EIF3B, PPIL1, PPIH, CLASP1, RABL6, BLTP3B, DIP2A, CHPF, NAA10,
DLG1, ENO1, BPTF, DHRS11, CCDC127, TSLIG1, LYL1, SCGB1C1, ERCC6L2, SCFD2, CRELD1, ARHGAP4, SUZ12P1, NDUFB7, NOL8, BNIP1, CDH15, STARD3, ARFIP1, SPAG9, CCNDBP1, SLC16A1, ZNF565, KIF27, ARHGAP45,
NIPSNAP3A, NAP1L4, NAB2, BCL2L11, CLPTM1L, IKBKG, CUEDC2, PFDN4, LOC641746, RND2, ELAVL1, INCENP, SETMAR, TMEM9B, CHMP3, RAD18, SLC66A3, MIR141, PLCD3, ZNF317, UQCRH, WDR27, GPR148, CMTR1, MANBAL,
C6orf89, ZNF572, DONSON, OGFR, RABL3, ARPC2, PYCR1, CCT4, OSR2, CRABP2, DAP, POLR1H, NCKAP1, KNSTRN, LGI4, DCTN4, CALM2, PTPN4, RWDD1, DCLRE1A, CASD1, B3GAT3, COA6, P3H1, SPAG7,
WNT3, RAB32, WASH2P, KISS1R, MAPK1, PREB, TESK2, RPS2, CAPN7, PCNX4, GSK3B, HEY2, MYBPC2, TOP2A, WARS2, LETM1, TRAPPC5, MIR7-3HG, SDHC, COG2, NDUFB5, PIGB, TCEA1, CEP295, SNORA71D,
HSPB7, EBF1, EMC9, MAPK1IP1L, DPM1, MIR3189, PEDS1-UBE2V1, CLEC4C, CEP164, EIF2B1, PLK1, LOC100630918, C7orf25, EHBP1L1, GPATCH4, MESP1, PAXX, CRKL, UNG, ADCK2, H2AC15, REV3L, SLC67A1, H2BC18, RDH10,
SETD9, XRCC6, PPP1R15A, MIR4754, SMPD1, MOGS, TIMM21, UBN2, UTP18, FOXK2, HSBP1, HNRNPU, ZNF318, GCN1, FHL3, RAB2B, TUBB2A, HSPB2-C11orf52, SLC33A1, DFFB, FAM20B, RFXANK, LTO1, S100A11, NCBP2,
EXOC3L4, FNDC11, PIGK, LANCL1, CDK2AP1, KLHL21, TMEM97, ZNF207, STAM2, DMTF1, SDHAP1, PICALM, CEP43, STT3B, PRDX5, WDR25, PGS1, WWOX, ITCH, FOXN2, ELMOD3, CFAP298, LMBRD1, H4C5, SDF2L1,
SEC22C, ERI2, RPL7L1, LENG8, POLD4, TMEM62, CITED4, SEMA4B, SNX14, FEN1, TOR1A, RAD23B, TATDN2, PLK4, FKBPL, FRAT2, MAP4K2, LOC729506, TEAD3, MAPKAPK2, B3GALT6, FARP2, ATXN7L3B, LIMA1, CEP19,
RIPK2, OSBPL8, RBM4, NET1, STX17, ISCU, MCL1, MICAL1, RPL38, METTL25B, RGL2, ANO8, LOC100507250, NARS1, CBX4, COX5A, COX6B1, SLC10A7, SPRYD4, MRPL47, STK4, BOD1L1, FMC1, TMEM37, ARRDC1-AS1,
MRPL27, H2AC8, UBR2, IRAK4, RRN3P3, RAB11A, DPP8, MIR181A2HG, MED25, NXT1, CPEB2, PBRM1, PFKFB4, DDX18, UFL1, SLC33A2, ATP2B4, ZHX1, BOLA3, LBX2, ZNF614, EDARADD, NT5C2, POLR1A, TDRKH,
PRSS16, GPR35, GALE, BATF2, ANKRD36, CFAP20DC, PIGT, FEM1C, CCZ1B, RBBP6, EXOC7, SNF8, TMA16, GGA1, MARCHF3, YTHDF1, WTAP, S100PBP, LOC148696, CHPF2, MARCKSL1, P2RX6P, EIF1, YJU2, NDST2,
CNPY3, DUSP5P1, SERPINI1, NBR2, RLIG1, WDR31, DNAJA3, TMEM135, MPDU1, CXorf65, UBTD2, ELP3, KIAA1191, PALB2, PABPC1, LOC100505795, WRNIP1, PPTC7, TGFB1, THG1L, ASAH1, NDUFAF6, HIRA, MAPKAPK5, STAT2,
TXNRD1, SLC35B3, CFL1P1, BOLA2B, FBXW5, PKIG, SRP72, FCGR2A, LENG9, UBE2U, M6PR, TIMM23, SMCO4, MRPL40, SNORD50B, SMIM11, FAM86B1, KCNC4, URB1, NCBP1, BBLN, USP32, LAP3, LRP5, TTC33,
RAB9A, RNF123, ACTR2, EEF1E1-BLOC1S5, IRF2BP2, SH2B3, INTS12, EIF2AK1, TGFBRAP1, TYW1, FNDC3B, OGFOD2, RAVER1, PSMD12, MINDY2, TBC1D22A, ZFP64, RRM1, NGRN, FAM193B, HMGA1, DROSHA, MRPL15, YWHAG, PARD6B,
DNAJC30, TM4SF19, SPAG5, SP3, RNF168, EMSY, SNORD46, STAG3L1, ASF1B, MYG1, SLAIN2, TMEM156, WDTC1, ARHGEF12, TRIM35, ARRDC2, NAGA, PRRG2, RAB5C, LENEP, LPIN2, RMC1, GCC1, ZSCAN21, PLA2G15,
BICD1, ARPC3, ZC3H4, DCLRE1C, CCDC61, CLN8, LAPTM4B, POLE4, DES, TOMM40L, SLC18A2, SETDB2, C5orf34, YOD1, METTL1, SEC24A, SUPT6H, PPID, LOC653486, ZFP91, MAPKAPK5-AS1, DDX46, EIF4G1, LOC644961, SKIL,
ABCB6, PRR7, KAT7, RHOT1, ZFAND3, CEBPZ, MRPL12, LLPH, TMEM91, KBTBD2, KBTBD4, BAZ2A, CDK4, WDR53, ARSK, ANKRD28, RWDD2B, ZBTB41, UTP3, MIR647, PCYOX1, MIR335, CKS1B, MYL12A, TTC16,
ZNF225, ZNF691, LEF1, TRIM58, FAM225B, SPRYD3, NUDT5, TET1, ATP5PB, PIH1D1, DHRS3, JTB, NCAPG, ZNF391, SPAG5-AS1, NIPSNAP3B, IDS, USP22, CXXC5, GIT1, SMAD5, FBXO17, SLC4A1, SBDSP1, VCPIP1,
BRWD1, CAMK2G, SAMD1, COX7B, CDCA7, MAN2C1, RWDD4, IKZF4, IZUMO1, POLR3G, PRRT2, NDUFA2, ARHGAP11A, POU3F2, ZNF785, NCKAP5L, INHBE, MARCHF8, FCRLB, TMEM9, TMEM80, C19orf81, MLLT11, DEAF1, SMYD5,
NADSYN1, TOP3A, SNORD45A, GIPR, ETV1, SLC35D1, SAP30BP, SEPTIN5, LARS2, SLMO2-ATP5E, PRIMPOL, HACE1, PHF19, RARS2, TBC1D14, TRNP1, ANKLE2, ADAT3, PRR19, MEGF9, DDX39A, SNORD12B, HARS2, FAU, HNRNPA1,
CYP4V2, TRMT2B, KLK13, CHAC2, BBIP1, ECH1, LOC100506469, DCAKD, TUBB4B, ART5, FURIN, ZNF500, TAF9, KDM8, PABPN1, FHIP1B, ANAPC2, PLPP2, DNAJB9, MINDY4, CIMIP6, RXRA, ZC2HC1C, FASTKD1, SPHK1,
SLC7A5P1, LCK, BCAP31, OSTC, CLTB, TCF3, CWC22, COA5, FBXO27, SRGN, TTC14, SHROOM1, INO80, MOK, SSBP4, TMEM267, PIDD1, ZNF789, KDM4C, TRIM8, IFT172, EHD2, CEPT1, SIN3A, SLC25A51,
TGS1, TRIM46, CPSF7, FBXO46, IGF2BP3, JPT1, NDUFS7, BLMH, C1orf74, CCDC28A, CCDC142, ADPGK, CRTAP, CDK7, OMA1, ING3, CASS4, PIEZO1, UBALD2, GPR107, MIR3180-3, CALR, DPH7, RPS27, CENPA,
MBOAT7, TMEM191B, TMEM67, AHI1, EIF5A2, FKBP14, PAFAH1B2, MRPL10, TRIOBP, PTPN23, VSIG10L, C2CD5, FBXO8, CGB1, GNAI2, KEAP1, POLR2J, MGC72080, AMACR, TMEM201, TMTC3, NUMB, PPP1R37, CCDC134, RNF115,
RPTOR, POLR2I, HYAL2, CLNS1A, PNISR, CCDC186, MDH1, PNPO, FANCC, GLUL, CLCN5, SARAF, TSPAN18, VEGFA, KAT8, OSGEP, MBOAT1, BSDC1, TSG101, TATDN1, MACF1, METTL23, APRT, SLC35F2, TAF13,
CREBRF, JUNB, UBE2V2, EOLA1, DLAT, DAD1, TCERG1, SNORD31, ZNF184, LIN37, LAPTM5, ATF7IP2, NR1H3, UBE3B, HIBCH, EIF4A3, ZFTRAF1, WT1, POMT2, MIR1226, STX3, USP48, LSS, SUPV3L1, MTOR,
OTUD4, TMEM273, SNHG6, ASH1L, SLC25A33, SORT1, ATP7B, PGBD4, SHLD2, TIPIN, ACTR1A, FABP5P3, SARNP, C1orf216, CPT2, MCM2, HGS, PUS3, EZH1, WDR76, ZCCHC24, PSMD1, NMT1, RPL6, KIF3A,
TAFAZZIN, UCK2, UCHL3, FOXP4, GRHPR, HSD17B7, SNAI3, KDM5B, HMGN1, LOC100506804, VMA22, SPEN, THOC5, NGB, BAG3, SNAR-A10, RNF40, PRDM10, EHMT1, PBLD, ARG2, RPL36, XPO6, TBC1D22B, PTRH1,
AHCYL1, INO80B, ADCK5, LSM11, C9orf85, SNORD93, RPL5, KLF15, SWI5, SLC26A1, LINC00324, TRMT1L, NFE2L1, ERMARD, ZNF138, EXOSC10, GRB2, RAB8B, C20orf203, PRMT6, USP31, TMEM250, SDR39U1, USP30, AMZ2,
NPAS4, XPC, ZCCHC3, DNAAF1, RBM14, KLC1, COQ4, TRIM33, RGS5, R3HCC1L, DHPS, RBM23, SUPT7L, FNDC8, GAPVD1, PIP4K2C, FBXL19, RGS19, CHD3, ZSCAN25, MIR146B, TMEM184A, DHX9, FBXL18, GARS1,
TXNDC12, TRIM5, USP42, CCDC15, SLC35C1, EXOSC2, TANGO6, CHD1L, EPHB4, DENND6A, AQP8, LIN54, LSM14A, NANP, MIR4530, PUS7L, WDR11, EML4, SLC39A1, CCT6B, AAMP, GORAB, MS4A3, IL17RC, CDC20,
PRKAR1B, FBXL9P, TSPAN32, DHCR24, ACTL6B, CD59, MDN1, PPP2R1A, PPP6R1, SLC31A2, SHARPIN, STEAP1B, H4C1, PTK2, RPL31, ACBD4, RAC2, CYRIB, DDX56, PSMD10, LBH, RRP9, WHAMM, UBR4, ATP8B2,
IRGQ, SIRT4, ARL3, HYI, XPO7, HOXB3, BANP, IL10RA, ZBTB17, SDAD1, CTSB, STX1A, ST20-AS1, TM2D2, ETS2, AP2S1, UPK2, CTDSP1, BRAT1, RPL3, PIGV, IQCH, SLC35E3, ZNF354A, TYMS,
DTWD2, FAM131A, ALS2, FKBP2, TAF6, NRGN, COG4, TSNAXIP1, RSAD1, RNF166, FNIP1, GABPB2, TMEM14B, RPS6KC1, MIR4472-2, EMX1, TAF10, EME2, EIF4G2, HERC4, LOC642236, SREK1, FAM32A, ARL8A, TMEM39B,
SNRPF, MIR548H2, CAMLG, ANKRD9, TRMT1, VEZF1, ZFYVE28, TPX2, DHX37, C2CD3, SFPQ, CCS, QPRT, HMGCR, MRPS21, SMARCC1, LYAR, SLC2A8, EIPR1, ATG4D, ZFAND6, SPATA2, GAPDH, ASCC3, SPR,
CHCHD5, MRPL52, RPL19, CDT1, SEC63, TAF12, MCM3, ZNF512, OST4, OLA1, GSR, PLEKHM3, SMARCAD1, YPEL4, GTF2H3, H2AC25, NOA1, UPP1, PHF7, ELOVL5, EEF1B2, ATP6V0E1, ZNF681, MIR4741, AIMP1,
TIPRL, LOC642852, CEBPE, TMEM209, THRSP, RNU6ATAC, SLC39A9, NFIC, ACOX1, GP1BB, DDX11, ALKBH5, CCNT2, SPHK2, ZNF770, UBE2G1, MAMSTR, ZNF213, TPD52L2, GAK, TMED7, UBE2Z, TUBA4A, ZNF653, GATAD1,
MAGEF1, TSC1, MBD1, MIR3652, MS4A6A, CUL7, TMC8, SBDS, HES3
